ZNF776_TARGET_GENES
Homo sapiens, MSigDB 2026.2.Hs, GTRD transcription factor targets

Genes containing one or more binding sites for UniProt:Q68DI1 (ZNF776) in their promoter regions (TSS -1000,+100 bp) as identified by GTRD version 20.06 ChIP-seq harmonization.

Publication: PMID 30445619
Exact source: Q68DI1

Members (9):
BHLHE41 CASC3 ENSG00000272008 FBXL9P RAB3IP RAB3IP-DT TMEM208 UBXN1 ZNF292
